AFMID (Homo sapiens): relations recorded in curated interaction databases

AFMID interacts with CFTR (IntAct) [PMID 35156780]; DDIT4L (IntAct/BioGRID) [PMID 32296183]; ELAVL1 (BioGRID) [PMID 19322201]; HNRNPH1 (BioGRID) [PMID 26760575]; HNRNPL (BioGRID) [PMID 28611215]; MED18 (IntAct/BioGRID) [PMID 32296183]; MEI4 (IntAct/BioGRID) [PMID 32296183]; METTL3 (IntAct/BioGRID) [PMID 29507755]; PCBD1 (BioGRID) [PMID 26344197]; STC2 (BioGRID) [PMID 33961781]; STK17B (BioGRID) [PMID 26186194]; TOMM40L (BioGRID) [PMID 26186194]; TRIM37 (BioGRID) [PMID 32908313]; UAP1L1 (BioGRID) [PMID 26344197].